Organism: Caenorhabditis elegans
Source: Alliance of Genome Resources disease annotations
Evidence codes: IEA electronic annotation

Associated genes (1):
- aap-1 (SH2 domain-containing protein): implicated via orthology, IEA based on PIK3R1 (Hsa)

Disease: agammaglobulinemia 7
An agammaglobulinemia that has material basis in homozygous mutation in the PIK3R1 gene on chromosome 5q13.
Identifier: DOID:0081139
Synonyms: Agammaglobulinemia 7, Autosomal Recessive; AGAMMAGLOBULINEMIA, AUTOSOMAL RECESSIVE, DUE TO PIK3R1 DEFECT; AGM7
Parent terms: is a autosomal recessive disease; is a agammaglobulinemia
